withdrawal disorder
Homo sapiens, Alliance of Genome Resources disease annotations

A substance-related disorder that occurs upon the abrupt discontinuation/separation or a decrease in dosage of the intake of medications, recreational drugs, and alcohol.

Identifier: DOID:0060001
Synonyms: Drug Withdrawal Symptom; drug withdrawal symptoms; Substance Withdrawal Syndrome; Substance Withdrawal Syndromes; Withdrawal Symptom; withdrawal symptoms
Parent terms: is a substance-related disorder
Child terms with annotated genes: neonatal abstinence syndrome (5)
Evidence codes: IAGP association of genotype and phenotype; IDA direct assay; IEA electronic annotation; IEP expression pattern

Associated genes (83):
- HTR1A (5-hydroxytryptamine receptor 1A): implicated, IAGP PMID:19060480
- BMAL1 (basic helix-loop-helix ARNT like 1): marker, IEP PMID:20735373
- DBI (diazepam binding inhibitor, acyl-CoA binding protein): marker via orthology, IEA based on Dbi (Rno)
- GUCY1A1 (guanylate cyclase 1 soluble subunit alpha 1): marker via orthology, IEA based on Gucy1a1 (Rno)
- GABRG2 (gamma-aminobutyric acid type A receptor subunit gamma2): marker via orthology, IEA based on Gabrg2 (Rno)
- GRIN3A (glutamate ionotropic receptor NMDA type subunit 3A): implicated via orthology, IEA based on Grin3a (Rno)
- PTGER3 (prostaglandin E receptor 3): implicated via orthology, IEA based on Ptger3 (Rno)
- HTR2A (5-hydroxytryptamine receptor 2A): implicated via orthology, IEA based on Htr2a (Rno) | implicated, IAGP PMID:19060480
- CARTPT (CART prepropeptide): marker via orthology, IEA based on Cartpt (Rno)
- PDYN (prodynorphin): marker via orthology, IEA based on Pdyn (Rno)
- GRIN2A (glutamate ionotropic receptor NMDA type subunit 2A): marker via orthology, IEA based on Grin2a (Rno)
- CRY1 (cryptochrome circadian regulator 1): marker, IEP PMID:20735373
- PPP1R1B (protein phosphatase 1 regulatory inhibitor subunit 1B): implicated via orthology, IEA based on Ppp1r1b (Rno)
- OPRM1 (opioid receptor mu 1): implicated via orthology, IEA based on Oprm1 (Rno) | implicated, IAGP PMID:26692286
- HTR2C (5-hydroxytryptamine receptor 2C): marker via orthology, IEA based on Htr2c (Rno)
- BDNF (brain derived neurotrophic factor): marker via orthology, IEA based on Bdnf (Rno) | marker, IEP PMID:20553781
- NPY1R (neuropeptide Y receptor Y1): marker via orthology, IEA based on Npy1r (Rno)
- FMR1 (fragile X messenger ribonucleoprotein 1): marker via orthology, IEA based on Fmr1 (Rno)
- GAL (galanin and GMAP prepropeptide): marker via orthology, IEA based on Gal (Rno)
- DRD4 (dopamine receptor D4): implicated, IAGP PMID:20359751
- CRY2 (cryptochrome circadian regulator 2): marker, IEP PMID:20735373
- TH (tyrosine hydroxylase): marker via orthology, IEA based on Th (Rno)
- SLC1A2 (solute carrier family 1 member 2): implicated via orthology, IEA based on Slc1a2 (Rno)
- CNR1 (cannabinoid receptor 1): implicated, IAGP PMID:11841893
- HSP90AA1 (heat shock protein 90 alpha family class A member 1): marker via orthology, IEA based on Hsp90aa1 (Rno)
- CALM2 (calmodulin 2): implicated via orthology, IEA based on Calm2 (Rno)
- NPY2R (neuropeptide Y receptor Y2): implicated via orthology, IEA based on Npy2r (Rno) | implicated, IAGP PMID:18828811
- CRH (corticotropin releasing hormone): marker via orthology, IEA based on Crh (Rno)
- POMC (proopiomelanocortin): marker via orthology, IEA based on Pomc (Rno) | marker, IEP PMID:11704624; IEP PMID:9406908
- CREB1 (cAMP responsive element binding protein 1): implicated via orthology, IEA based on Creb1 (Rno)
- TLR2 (toll like receptor 2): marker, IEP PMID:37058088
- NR3C2 (nuclear receptor subfamily 3 group C member 2): implicated via orthology, IEA based on Nr3c2 (Rno)
- PER1 (period circadian regulator 1): marker, IEP PMID:20735373
- PRL (prolactin): marker, IEP PMID:6932063; IEP PMID:3816539
- AGO2 (argonaute RISC catalytic component 2): marker via orthology, IEA based on Ago2 (Rno)
- GRIN2C (glutamate ionotropic receptor NMDA type subunit 2C): marker via orthology, IEA based on Grin2c (Rno)
- GFRA1 (GDNF family receptor alpha 1): marker via orthology, IEA based on Gfra1 (Rno)
- KCNU1 (potassium calcium-activated channel subfamily U member 1): implicated via orthology, IEA based on slo (Dme)
- CRHBP (corticotropin releasing hormone binding protein): marker via orthology, IEA based on Crhbp (Rno)
- MAPK3 (mitogen-activated protein kinase 3): implicated via orthology, IEA based on Mapk3 (Rno)
- OPRD1 (opioid receptor delta 1): implicated, IAGP PMID:37146669 | implicated via orthology, IEA based on Oprd1 (Rno)
- MAPK1 (mitogen-activated protein kinase 1): implicated via orthology, IEA based on Mapk1 (Rno)
- GUCY1B1 (guanylate cyclase 1 soluble subunit beta 1): marker via orthology, IEA based on Gucy1b1 (Rno)
- GAD1 (glutamate decarboxylase 1): implicated, IAGP PMID:19111404 | marker via orthology, IEA based on Gad1 (Rno)
- IL6 (interleukin 6): marker via orthology, IEA based on Il6 (Rno)
- HSP90AA4P (heat shock protein 90 alpha family class A member 4, pseudogene): marker via orthology, IEA based on Hsp90aa1 (Rno)
- CAMK4 (calcium/calmodulin dependent protein kinase IV): marker via orthology, IEA based on Camk4 (Rno)
- OPRK1 (opioid receptor kappa 1): implicated via orthology, IEA based on Oprk1 (Rno)
- FKBP5 (FKBP prolyl isomerase 5): implicated, IAGP PMID:24603855
- NGF (nerve growth factor): marker, IEP PMID:18639986; IEP PMID:17434673; IEP PMID:8727238 | implicated, IDA PMID:21392176 | marker via orthology, IEA based on Ngf (Rno)
- TDO2 (tryptophan 2,3-dioxygenase): marker via orthology, IEA based on Tdo2 (Rno)
- FOSB (FosB proto-oncogene, AP-1 transcription factor subunit): marker via orthology, IEA based on Fosb (Rno)
- KCNMA1 (potassium calcium-activated channel subfamily M alpha 1): implicated via orthology, IEA based on slo (Dme)
- CALM3 (calmodulin 3): implicated via orthology, IEA based on Calm3 (Rno)
- CLOCK (clock circadian regulator): marker, IEP PMID:20735373
- GRIN1 (glutamate ionotropic receptor NMDA type subunit 1): marker via orthology, IEA based on Grin1 (Rno)
- KDM4C (lysine demethylase 4C): implicated, IAGP PMID:22072270
- GRIN2D (glutamate ionotropic receptor NMDA type subunit 2D): marker via orthology, IEA based on Grin2d (Rno)
- PNOC (prepronociceptin): implicated via orthology, IEA based on Pnoc (Rno) | marker via orthology, IEA based on Pnoc (Rno)
- CCK (cholecystokinin): implicated, IAGP PMID:10235270
- PER2 (period circadian regulator 2): marker, IEP PMID:20735373
- GAD2 (glutamate decarboxylase 2): marker via orthology, IEA based on Gad2 (Rno)
- NTRK2 (neurotrophic receptor tyrosine kinase 2): marker via orthology, IEA based on Ntrk2 (Rno)
- DRD1 (dopamine receptor D1): marker via orthology, IEA based on Drd1 (Rno)
- ARC (activity regulated cytoskeleton associated protein): marker via orthology, IEA based on Arc (Rno)
- CALM1 (calmodulin 1): implicated via orthology, IEA based on Calm1 (Rno)
- NR3C1 (nuclear receptor subfamily 3 group C member 1): marker via orthology, IEA based on Nr3c1 (Rno) | implicated, IAGP PMID:27397864
- AVP (arginine vasopressin): marker via orthology, IEA based on Avp (Rno) | implicated, IDA PMID:24356727
- TAT (tyrosine aminotransferase): marker via orthology, IEA based on Tat (Rno)
- GABRA1 (gamma-aminobutyric acid type A receptor subunit alpha1): marker via orthology, IEA based on Gabra1 (Rno)
- HCRT (hypocretin neuropeptide precursor): marker, IEP PMID:21621370
- FOS (Fos proto-oncogene, AP-1 transcription factor subunit): marker via orthology, IEA based on Fos (Rno)
- TPH2 (tryptophan hydroxylase 2): implicated, IAGP PMID:30059533
- CYP2C19 (cytochrome P450 family 2 subfamily C member 19): implicated, IAGP PMID:30325732; IAGP PMID:31957548
- TRPV1 (transient receptor potential cation channel subfamily V member 1): implicated via orthology, IEA based on Trpv1 (Rno)
- GDNF (glial cell derived neurotrophic factor): marker via orthology, IEA based on Gdnf (Rno)
- SLC6A1 (solute carrier family 6 member 1): marker via orthology, IEA based on Slc6a1 (Rno)
- GRIN2B (glutamate ionotropic receptor NMDA type subunit 2B): marker via orthology, IEA based on Grin2b (Rno)
- EGR1 (early growth response 1): marker via orthology, IEA based on Egr1 (Rno)
- COMT (catechol-O-methyltransferase): implicated, IAGP PMID:11900601
- GRIA1 (glutamate ionotropic receptor AMPA type subunit 1): implicated via orthology, IEA based on Gria1 (Rno) | marker via orthology, IEA based on Gria1 (Rno)
- PRKG2 (protein kinase cGMP-dependent 2): marker via orthology, IEA based on Prkg2 (Rno)
- TNF (tumor necrosis factor): marker via orthology, IEA based on Tnf (Rno)

Shown not to apply (1):
- CYP2C19 : not implicated, IAGP PMID:27099220

Further genes annotated to more specific terms (1):
- CYP2B6 (cytochrome P450 family 2 subfamily B member 6)
